Organism: Mus musculus
Source: miEAA, GO Annotations indirect mature

microRNAs (1):
mmu-miR-297a-5p

microRNA set: negative regulation of mitotic metaphase/anaphase transition (GO:0045841)
